Organism: Homo sapiens
Source: Enrichr library Rummagene signatures
Set type: gene sets mined from supplementary tables of open-access papers
Resource: https://rummagene.com/

Labelled down (86):
RAB11B, MYO1D, AGL, AGAP2, PAFAH1B3, BRK1, DNM2, PPP1R7, CD9, SV2C, GABRB1, MAP6D1, KCNJ10, PPP1R12C, CAB39, GFPT1, CLIC6, GRAMD4, CSPG5, GCSH, TPM1, ARPC5, PRRC2A, PDE10A, GSTZ1,
GHITM, STX16, PSMC5, S100A6, LRRC59, PSMB3, SYT7, GSTM5, GRIN2B, ITIH3, TJP1, DARS1, ACAA2, PYGM, FAF2, NISCH, ACP6, OGDHL, NECTIN1, WDR54, NRGN, GNAI3, CLYBL, RAB21, CPLX2,
CCDC186, GSTM1, CALML3, MTOR, SLC17A7, VPS37B, PUF60, TET1, ICAM2, COL5A1, PTPRS, GPR158, ADAMTSL4, ARPC4, TUBB6, TSPAN2, FGB, SAMM50, ASAP2, SPOCK2, GYG1, COL6A3, PPP2R5A, COMMD10, DES,
UCHL5, CDC42, MBP, MYO6, RAB8B, CCM2, CPLX1, SCG5, TPM2, HSDL2, TACO1

Gene set: PMC5033604-elife-17171-fig7-data4.xlsx-Down-regulated In NS-ZB20KO-Figure 7-Source Data 4 Proteins Were Downregulated In The NS-ZB20KO Mice
Study: PMC5033604
